Organism: Homo sapiens
Source: singleCellBase
Tissue: Kidney

Markers, PMID 31303547 (4):
- JAG1 (jagged canonical Notch ligand 1)
- LMNA (lamin A/C)
- WT1 (WT1 transcription factor)
- PAX8 (paired box 8)

Cell type: Renal vesicle, Kidney
Papers: Generation of Human PSC-Derived Kidney Organoids with Patterned Nephron Segments and a De Novo Vascular Network
